Organism: Schizosaccharomyces pombe
Source: PomBase single-locus phenotype annotations

Genes whose perturbation gives this phenotype (1):
- cdc8 (tropomyosin): cdc8-27 (amino_acid_mutation, Not assayed or wild type, microscopy) PMID:20705466

Phenotype: normal actin filament depolymerization
A cellular process phenotype observed in the vegetative growth phase of the life cycle in which actin filament depolymerization, i.e. the removal of actin monomers from an actin filament, is normal (i.e. indistinguishable from wild type).
Identifier: FYPO:0006082
Synonyms: normal actin filament depolymerisation; normal microtubule actin filament during vegetative growth
Parent terms: is a normal actin cytoskeleton organization; is a normal cellular component organization
